Organism: Homo sapiens
Source: Harmonizome dataset GO Molecular Function Annotations 2015
Set type: molecular function

Genes (11):
AXIN1, AXIN2, CALCOCO1, CHD8, CNOT1, CTNNBIP1, LEF1, STRN, STRN3, STRN4, TCF7L2

Set: armadillo repeat domain binding
Interacting selectively and non-covalently with the armadillo repeat domain of a protein, an approximately 40 amino acid long tandemly repeated sequence motif first identified in the Drosophila segment polarity protein armadillo. Arm-repeat proteins are involved in various processes, including intracellular signalling and cytoskeletal regulation. (Gene Ontology, GO_0070016)
Link: http://amigo.geneontology.org/amigo/term/GO:0070016
